Organism: Xenopus tropicalis
Source: Alliance of Genome Resources disease annotations
Evidence codes: IEA electronic annotation

Associated genes (1):
- hprt1 (hypoxanthine phosphoribosyltransferase 1): implicated via orthology, IEA based on HPRT1 (Hsa)

Disease: HRPT-related hyperuricemia
A hyperuricemia characterized by excessive purine production often resulting in renal stones, uric acid nephropathy, and renal obstruction that has material basis in hemizygous mutation in the HPRT1 gene on chromosome Xq26.2-q26.3.
Identifier: DOID:0112127
Synonyms: Gout, HPRT-Related; HPRT deficiency, grade I; HPRT-related hyperuricemia; hypoxanthine guanine phosphoribosyltransferase 1 deficiency, partial; hypoxanthine guanine phosphoribosyltransferase deficiency, grade I; hypoxanthine guanine phosphoribosyltransferase partial deficiency
Parent terms: is a X-linked recessive disease; is a gout; is a hyperuricemia
